Organism: Homo sapiens
Source: Enrichr library HuBMAP ASCT plus B augmented w RNAseq Coexpression
Set type: marker genes of a cell type
Resource: https://hubmapconsortium.github.io/ccf-asct-reporter/

Genes (104):
- ABCA8 (ATP binding cassette subfamily A member 8)
- ABI3BP (ABI family member 3 binding protein)
- ACTA2 (actin alpha 2, smooth muscle)
- ACTG2 (actin gamma 2, smooth muscle)
- ADAM33 (ADAM metallopeptidase domain 33)
- ADAMTS2 (ADAM metallopeptidase with thrombospondin type 1 motif 2)
- ADAMTS5 (ADAM metallopeptidase with thrombospondin type 1 motif 5)
- ADGRF5 (adhesion G protein-coupled receptor F5)
- ADGRL4 (adhesion G protein-coupled receptor L4)
- AEBP1 (AE binding protein 1)
- ANGPTL2 (angiopoietin like 2)
- APLNR (apelin receptor)
- AQP1 (aquaporin 1 (Colton blood group))
- ASPN (asporin)
- BGN (biglycan)
- C1QTNF5 (C1q and TNF related 5)
- C1QTNF7 (C1q and TNF related 7)
- C1R (complement C1r)
- C1S (complement C1s)
- C7 (complement C7)
- CALD1 (caldesmon 1)
- CCDC80 (coiled-coil domain containing 80)
- CDH11 (cadherin 11)
- CDH5 (cadherin 5)
- CLEC14A (C-type lectin domain containing 14A)
- CNN1 (calponin 1)
- COL14A1 (collagen type XIV alpha 1 chain)
- COL15A1 (collagen type XV alpha 1 chain)
- COL16A1 (collagen type XVI alpha 1 chain)
- COL1A2 (collagen type I alpha 2 chain)
- COL3A1 (collagen type III alpha 1 chain)
- COL4A1 (collagen type IV alpha 1 chain)
- COL6A3 (collagen type VI alpha 3 chain)
- COX7A1 (cytochrome c oxidase subunit 7A1)
- CPXM2 (carboxypeptidase X, M14 family member 2)
- CRYAB (crystallin alpha B)
- CXCL12 (C-X-C motif chemokine ligand 12)
- DAAM2 (dishevelled associated activator of morphogenesis 2)
- DCN (decorin)
- DDR2 (discoidin domain receptor tyrosine kinase 2)
- DKK3 (dickkopf Wnt signaling pathway inhibitor 3)
- DPT (dermatopontin)
- ECM2 (extracellular matrix protein 2)
- EDNRA (endothelin receptor type A)
- ELN (elastin)
- FBN1 (fibrillin 1)
- FHL5 (four and a half LIM domains 5)
- FIBIN (fin bud initiation factor homolog)
- FMOD (fibromodulin)
- FRZB (frizzled related protein)
- GALNT15 (polypeptide N-acetylgalactosaminyltransferase 15)
- HSPB2 (heat shock protein family B (small) member 2)
- HSPB6 (heat shock protein family B (small) member 6)
- IGFBP5 (insulin like growth factor binding protein 5)
- ISLR (immunoglobulin superfamily containing leucine rich repeat)
- ITGA8 (integrin subunit alpha 8)
- ITIH5 (inter-alpha-trypsin inhibitor heavy chain 5)
- JAM2 (junctional adhesion molecule 2)
- KIAA1755 (KIAA1755)
- LAMA2 (laminin subunit alpha 2)
- LAMA4 (laminin subunit alpha 4)
- LDB2 (LIM domain binding 2)
- LMOD1 (leiomodin 1)
- LUM (lumican)
- MCAM (melanoma cell adhesion molecule)
- MEDAG (mesenteric estrogen dependent adipogenesis)
- MFAP4 (microfibril associated protein 4)
- MRGPRF (MAS related GPR family member F)
- MXRA5 (matrix remodeling associated 5)
- MYH11 (myosin heavy chain 11)
- MYLK (myosin light chain kinase)
- MYOCD (myocardin)
- NTM (neurotrimin)
- NTRK3 (neurotrophic receptor tyrosine kinase 3)
- OLFML1 (olfactomedin like 1)
- PAMR1 (peptidase domain containing associated with muscle regeneration 1)
- PDGFRA (platelet derived growth factor receptor alpha)
- PDGFRB (platelet derived growth factor receptor beta)
- PHLDB1 (pleckstrin homology like domain family B member 1)
- PLN (phospholamban)
- PODN (podocan)
- POSTN (periostin)
- PRELP (proline and arginine rich end leucine rich repeat protein)
- PRRX1 (paired related homeobox 1)
- RASL12 (RAS like family 12)
- RBMS3 (RNA binding motif single stranded interacting protein 3)
- RGS5 (regulator of G protein signaling 5)
- RHOJ (ras homolog family member J)
- ROBO4 (roundabout guidance receptor 4)
- RUNX1T1 (RUNX1 partner transcriptional co-repressor 1)
- SGCD (sarcoglycan delta)
- SHROOM4 (shroom family member 4)
- SLIT3 (slit guidance ligand 3)
- SPARC (secreted protein acidic and cysteine rich)
- SPARCL1 (SPARC like 1)
- SULF1 (sulfatase 1)
- SVEP1 (sushi, von Willebrand factor type A, EGF and pentraxin domain containing 1)
- SYNPO2 (synaptopodin 2)
- TAGLN (transgelin)
- TEK (TEK receptor tyrosine kinase)
- THBS2 (thrombospondin 2)
- THY1 (Thy-1 cell surface antigen)
- TNS1 (tensin 1)
- VSTM4 (V-set and transmembrane domain containing 4)

Set: Vascular Smooth Muscle Cell/Pericyte (General) (id:618)
